Therapeutic Target Database, literature-reported target

Drugs by highest clinical status
Investigative: rHuB-D2 (modulator)

Function: Has antibacterial activity.
Synonyms: hBD2; Skinantimicrobial peptide 1; SAP1; Defensin, beta 2; DEFB4B; DEFB4A; Betadefensin 4A; Betadefensin 2; BD2
Gene: DEFB4A
Target: Beta-defensin 4A (DEFB4A)
